CENP-A containing nucleosome
Sus scrofa, Gene Ontology annotations

A form of nucleosome located only at the centromere, in which the histone H3 is replaced by the variant form CENP-A (sometimes known as CenH3).

Identifier: GO:0043505
Synonyms: CenH3 containing nucleosome; CENP-S-T-W-X; CNP-T-W-S-X complex
Parent terms: is a nucleosome; part of CENP-A containing chromatin
Aspect: cellular component
Evidence codes: IBA biological aspect of ancestor; IEA electronic annotation

Genes annotated directly (2):
- H2BC11 (H2B clustered histone 11): part of, IEA
- CENPA (centromere protein A): part of, IBA; IEA
